microRNA set: GO0070530 k63 linked polyubiquitin binding
Species: Mus musculus
Database: miEAA, miRWalk GO mature

microRNAs (5):
mmu-miR-149-5p, mmu-miR-155-5p, mmu-miR-26a-5p, mmu-miR-34b-5p, mmu-miR-425-5p
